GO term: regulation of synapse structure or activity
Species: Gallus gallus
Database: Gene Ontology annotations
Description: Any process that modulates the physical form or the activity of a synapse, the junction between a neuron and a target (neuron, muscle, or secretory cell).
Identifier: GO:0050803
Parent terms: is a regulation of biological quality
Child terms with annotated genes: regulation of synapse organization (146)
Aspect: biological process
Evidence codes: IBA biological aspect of ancestor

Genes annotated directly (1):
- SLC17A8 (solute carrier family 17 member 8): involved in, IBA

Further genes annotated to more specific terms (146):
- PAFAH1B1 (platelet activating factor acetylhydrolase 1b regulatory subunit 1)
- LHFPL4 (LHFPL tetraspan subfamily member 4)
- LZTS1 (leucine zipper tumor suppressor 1)
- C1QL1 (complement C1q like 1)
- SRPX2 (sushi repeat containing protein, X2)
- EPHB2 (EPH receptor B2)
- RELN (reelin)
- SLITRK6 (SLIT and NTRK like family member 6)
- CTNNB1 (catenin beta 1)
- ADAM10 (ADAM metallopeptidase domain 10)
- DISC1 (disrupted in schizophrenia 1)
- LRFN5 (leucine rich repeat and fibronectin type III domain containing 5)
- CNTNAP1 (contactin associated protein 1)
- FAM107A (family with sequence similarity 107 member A)
- PPFIA2 (PTPRF interacting protein alpha 2)
- PTPN13 (protein tyrosine phosphatase, non-receptor type 13)
- PTPRO (protein tyrosine phosphatase, receptor type O)
- OPCML (opioid binding protein/cell adhesion molecule like)
- PLXNC1 (plexin C1)
- LRP4 (LDL receptor related protein 4)
- ARHGAP33 (Rho GTPase activating protein 33)
- CYFIP1 (cytoplasmic FMR1 interacting protein 1)
- NEFL (neurofilament, light polypeptide)
- ARHGAP44 (Rho GTPase activating protein 44)
- LRFN2 (leucine rich repeat and fibronectin type III domain containing 2)
- MUSK (muscle associated receptor tyrosine kinase)
- RAB17 (RAB17, member RAS oncogene family)
- SRGAP1 (SLIT-ROBO Rho GTPase activating protein 1)
- C1QL2 (complement component 1, q subcomponent-like 2)
- DCX (doublecortin)
- APP (amyloid beta precursor protein)
- CCDC141 (coiled-coil domain containing 141)
- ITGB1 (integrin subunit beta 1)
- VHL (von Hippel-Lindau tumor suppressor)
- ARHGAP22 (Rho GTPase activating protein 22)
- GNA13 (G protein subunit alpha 13)
- LOC121107687 (SPARC)
- ABL1 (ABL proto-oncogene 1, non-receptor tyrosine kinase)
- FYN (FYN proto-oncogene, Src family tyrosine kinase)
- CAPRIN2 (caprin family member 2)
- GPR158 (G protein-coupled receptor 158)
- LRRTM3 (leucine rich repeat transmembrane neuronal 3)
- NECTIN3 (nectin cell adhesion molecule 3)
- GPC4 (glypican 4)
- S1PR2 (sphingosine-1-phosphate receptor 2)
- DACT1 (dishevelled binding antagonist of beta catenin 1)
- VSTM5 (V-set and transmembrane domain containing 5)
- SARM1 (sterile alpha and TIR motif containing 1)
- DAB2IP (DAB2 interacting protein)
- PTPRS (protein tyrosine phosphatase, receptor type S)
- MYCBP2 (MYC binding protein 2, E3 ubiquitin protein ligase)
- GHRL (ghrelin/obestatin prepropeptide)
- LSAMP (limbic system-associated membrane protein)
- NEDD4 (NEDD4 E3 ubiquitin protein ligase)
- SNX27 (sorting nexin family member 27)
- LOC107049953 (semaphorin-4C-like)
- PTK2B (protein tyrosine kinase 2 beta)
- CDC42 (cell division cycle 42)
- ABHD17B (abhydrolase domain containing 17B)
- LZTS3 (leucine zipper tumor suppressor family member 3)
- NTN1 (netrin 1)
- PDXP (pyridoxal phosphatase)
- NEUROD2 (neuronal differentiation 2)
- GRID1 (glutamate ionotropic receptor delta type subunit 1)
- FGF22 (fibroblast growth factor 22)
- RAP2A (RAP2A, member of RAS oncogene family)
- SRGAP3 (SLIT-ROBO Rho GTPase activating protein 3)
- NEURL1 (neuralized E3 ubiquitin protein ligase 1)
- TANC1 (tetratricopeptide repeat, ankyrin repeat and coiled-coil containing 1)
- IL1RAP (interleukin 1 receptor accessory protein)
- OGT (O-linked N-acetylglucosamine (GlcNAc) transferase)
- EFNA5 (ephrin A5)
- PDZD11 (PDZ domain containing 11)
- PLPPR4 (phospholipid phosphatase related 4)
- MDGA1 (MAM domain containing glycosylphosphatidylinositol anchor 1)
- VANGL2 (VANGL planar cell polarity protein 2)
- KIF5B (kinesin family member 5B)
- DAB1 (DAB1, reelin adaptor protein)
- CLSTN1 (calsyntenin 1)
- AGO2 (argonaute 2, RISC catalytic component)
- SETD5 (SET domain containing 5)
- DLG5 (discs large MAGUK scaffold protein 5)
- AGRN (agrin)
- CUX2 (cut like homeobox 2)
- ABHD17A (abhydrolase domain containing 17A)
- LOC121106448 (SLIT and NTRK like family member 2)
- PRICKLE1 (prickle planar cell polarity protein 1)
- CAMK1 (calcium/calmodulin dependent protein kinase I)
- EPHA7 (EPH receptor A7)
- CRTAC1 (cartilage acidic protein 1)
- CACNA2D3 (calcium voltage-gated channel auxiliary subunit alpha2delta 3)
- EIF4G1 (eukaryotic translation initiation factor 4 gamma 1)
- CASKIN1 (CASK interacting protein 1)
- LIN7C (lin-7 homolog C, crumbs cell polarity complex component)
- SRCIN1 (SRC kinase signaling inhibitor 1)
- SLITRK1 (SLIT and NTRK like family member 1)
- ZDHHC17 (zinc finger DHHC-type containing 17)
- CLSTN3 (calsyntenin 3)
- NEDD4L (NEDD4 like E3 ubiquitin protein ligase)
- IGSF11 (immunoglobulin superfamily member 11)
- CBLN1 (cerebellin 1 precursor)
- NGEF (neuronal guanine nucleotide exchange factor)
- HSPA8 (heat shock protein family A (Hsp70) member 8)
- SPARCL1 (SPARC like 1)
- ABHD17C (abhydrolase domain containing 17C)
- DVL1 (dishevelled segment polarity protein 1)
- SEMA7A (semaphorin 7A)
- SLITRK4 (SLIT and NTRK like family member 4)
- SRGAP2 (SLIT-ROBO Rho GTPase activating protein 2)
- SLITRK5 (SLIT and NTRK like family member 5)
- RAC1 (ras-related C3 botulinum toxin substrate 1 (rho family, small GTP binding protein Rac1))
- RPS6KA5 (ribosomal protein S6 kinase A5)
- CTTNBP2 (cortactin binding protein 2)
- PSEN1 (presenilin 1)
- IL1RAPL2 (interleukin 1 receptor accessory protein like 2)
- CPEB3 (cytoplasmic polyadenylation element binding protein 3)
- CDH2 (cadherin 2)
- MAP1B (microtubule associated protein 1B)
- GRID2 (glutamate ionotropic receptor delta type subunit 2)
- DLGAP4 (DLG associated protein 4)
- LRRK2 (leucine rich repeat kinase 2)
- PPP1R19B (protein phosphatase 1 regulatory subunit 19B)
- CDH8 (cadherin 8)
- SDC2 (syndecan 2)
- YWHAZ (tyrosine 3-monooxygenase/tryptophan 5-monooxygenase activation protein zeta)
- KCNK13 (potassium two pore domain channel subfamily K member 13)
- CTNNA2 (catenin alpha 2)
- SEMA3A (semaphorin 3A)
- DGKB (diacylglycerol kinase beta)
- NRP2 (neuropilin 2)
- LOC107054133 (uncharacterized LOC107054133)
- CYFIP2 (cytoplasmic FMR1 interacting protein 2)
- EPHB3 (EPH receptor B3)
- VPS35 (VPS35 retromer complex component)
- SIPA1L1 (signal induced proliferation associated 1 like 1)
- FZD1 (frizzled class receptor 1)
- SPARC (secreted protein acidic and cysteine rich)
- SEMA4D (semaphorin 4D)
- NTM (neurotrimin)
- EPHA4 (EPH receptor A4)
- ADGRB3 (adhesion G protein-coupled receptor B3)
- DBN1 (drebrin 1)
- EGLN1 (egl-9 family hypoxia inducible factor 1)
- EPHB1 (EPH receptor B1)
- UBE3B (ubiquitin protein ligase E3B)
- RAPGEF2 (Rap guanine nucleotide exchange factor 2)
